GO0034976 response to endoplasmic reticulum stress
Mus musculus, miEAA, miRWalk GO mature

microRNAs (15):
mmu-let-7b-5p mmu-miR-136-5p mmu-miR-149-5p mmu-miR-15a-5p mmu-miR-17-5p mmu-miR-19b-3p mmu-miR-24-3p mmu-miR-26a-5p mmu-miR-301b-3p mmu-miR-340-5p mmu-miR-34b-5p mmu-miR-425-5p mmu-miR-758-3p mmu-miR-7b-5p mmu-miR-9-5p
